metabolic encephalomyopathic crises, recurrent, with rhabdomyolysis, cardiac arrhythmias, and neurodegeneration
Homo sapiens, GenCC gene-disease validity submissions

Identifier: MONDO:0014812

Genes (1):
- TANGO2 (transport and golgi organization 2 homolog): moderate (autosomal recessive, Ambry Genetics)
